# brain ischemia; stroke

Organism: Homo sapiens
Source: Harmonizome dataset GAD Gene-Disease Associations
Set type: disease
Association: gene-disease associations curated from genetic association studies
Measurement: genetic association by data aggregation from genome-wide association and other genetic association studies

disease cluster belonging to disease group cardiovascular (Genetic Association Database)

Genes (47):
- ACE (angiotensin I converting enzyme)
- ALOX5AP (arachidonate 5-lipoxygenase activating protein)
- APOA5 (apolipoprotein A5)
- APOE (apolipoprotein E)
- ASTN2 (astrotactin 2)
- BCAN (brevican)
- CELSR1 (cadherin EGF LAG seven-pass G-type receptor 1)
- CMA1 (chymase 1)
- CRYBG1 (crystallin beta-gamma domain containing 1)
- EPHX2 (epoxide hydrolase 2)
- F13A1 (coagulation factor XIII A chain)
- F13B (coagulation factor XIII B chain)
- F7 (coagulation factor VII)
- FGA (fibrinogen alpha chain)
- FGB (fibrinogen beta chain)
- GP1BA (glycoprotein Ib platelet subunit alpha)
- IMPA2 (inositol monophosphatase 2)
- ITGA2 (integrin subunit alpha 2)
- ITGA2B (integrin subunit alpha 2b)
- ITGB1 (integrin subunit beta 1)
- ITGB3 (integrin subunit beta 3)
- ITGB6 (integrin subunit beta 6)
- KCNIP4 (potassium voltage-gated channel interacting protein 4)
- KCNK17 (potassium two pore domain channel subfamily K member 17)
- LGALS2 (galectin 2)
- LLGL2 (LLGL scribble cell polarity complex component 2)
- LPL (lipoprotein lipase)
- LTA (lymphotoxin alpha)
- LTA4H (leukotriene A4 hydrolase)
- LTB4R (leukotriene B4 receptor)
- MGAT5 (alpha-1,6-mannosylglycoprotein 6-beta-N-acetylglucosaminyltransferase)
- MTHFR (methylenetetrahydrofolate reductase)
- NGB (neuroglobin)
- NOS2 (nitric oxide synthase 2)
- NOS3 (nitric oxide synthase 3)
- NPY (neuropeptide Y)
- PDE4D (phosphodiesterase 4D)
- PON1 (paraoxonase 1)
- PSMA6 (proteasome 20S subunit alpha 6)
- RUVBL2 (RuvB like AAA ATPase 2)
- SERPINE1 (serpin family E member 1)
- SPATA13 (spermatogenesis associated 13)
- SPTB (spectrin beta, erythrocytic)
- TF (transferrin)
- TRPM7 (transient receptor potential cation channel subfamily M member 7)
- UBR3 (ubiquitin protein ligase E3 component n-recognin 3)
- VKORC1 (vitamin K epoxide reductase complex subunit 1)
